HAUS3 (Homo sapiens): relations recorded in curated interaction databases

HAUS3 interacts with ANKRD11 (IntAct/BioGRID) [PMID 32296183]; ANKRD13A (BioGRID) [PMID 33961781]; ATG7 (BioGRID) [PMID 33961781]; B2M (IntAct) [PMID 28169297]; BAG2 (BioGRID) [PMID 33961781]; BEX5 (BioGRID) [PMID 33961781]; BRME1 (IntAct/BioGRID) [PMID 25416956]; C6orf141 (IntAct/BioGRID) [PMID 28514442, 33961781]; CDC16 (IntAct/BioGRID) [PMID 28514442, 33961781]; CDC5L (IntAct) [PMID 31413325]; CENPJ (IntAct/BioGRID) [PMID 26638075]; CEP104 (IntAct/BioGRID) [PMID 26638075]; CEP120 (IntAct/BioGRID) [PMID 26638075]; CEP128 (IntAct/BioGRID) [PMID 26638075]; CEP135 (IntAct/BioGRID) [PMID 26638075]; CEP152 (IntAct/BioGRID) [PMID 26638075]; CEP162 (IntAct/BioGRID) [PMID 26638075]; CEP170 (IntAct/BioGRID) [PMID 26638075]; CEP290 (IntAct/BioGRID) [PMID 26638075]; CEP44 (IntAct/BioGRID) [PMID 26638075]; CEP63 (IntAct/BioGRID) [PMID 26638075]; CEP89 (IntAct/BioGRID) [PMID 26638075]; CFAP184 (BioGRID) [PMID 33961781]; CHCHD2 (IntAct/BioGRID) [PMID 24981860]; CIAO1 (IntAct/BioGRID) [PMID 32296183].
HAUS3 interacts with CNOT9 (BioGRID) [PMID 29395067]; CNTRL (IntAct/BioGRID) [PMID 26638075]; COG3 (IntAct/BioGRID) [PMID 26186194, 28514442, 33961781]; CRYBB3 (BioGRID) [PMID 33961781]; CRYL1 (IntAct/BioGRID) [PMID 28514442, 33961781]; D2HGDH (BioGRID) [PMID 33961781]; DISC1 (BioGRID) [PMID 33961781]; DUSP16 (BioGRID) [PMID 33961781]; EGLN3 (IntAct/BioGRID) [PMID 26972000]; EML3 (BioGRID) [PMID 30723163]; EXOC4 (BioGRID) [PMID 24981860]; FBF1 (IntAct/BioGRID) [PMID 26638075]; GNG13 (IntAct/BioGRID) [PMID 32296183]; H2BC26 (BioGRID) [PMID 24981860]; HAUS1 (IntAct/DIP/BioGRID) [PMID 19369198, 20360068, 24981860, 25173975]; HAUS2 (IntAct/DIP/BioGRID) [PMID 19369198, 20360068, 23443559, 24981860, 25173975, 26496610]; HAUS4 (IntAct/DIP/BioGRID) [PMID 19369198, 20360068, 24981860, 25173975]; HAUS5 (IntAct/DIP/BioGRID) [PMID 19369198, 24981860, 25173975, 33961781]; HAUS6 (IntAct/DIP/BioGRID) [PMID 19369198, 20360068, 24981860, 25173975]; HAUS7 (IntAct/DIP/BioGRID) [PMID 19369198, 24981860, 25173975, 26186194, 28514442, 33961781]; HAUS8 (IntAct/DIP/BioGRID) [PMID 19369198, 24981860, 25173975]; HOOK1 (BioGRID) [PMID 28718761]; HSCB (IntAct/BioGRID) [PMID 28380382]; HSPA8 (IntAct/BioGRID) [PMID 29568061]; HTT (IntAct/BioGRID) [PMID 25959826].
HAUS3 interacts with INF2 (BioGRID) [PMID 33961781]; INSYN1 (BioGRID) [PMID 33961781]; KDM1A (IntAct/BioGRID) [PMID 23455924]; KIAA0753 (IntAct/BioGRID) [PMID 26638075]; KLF11 (IntAct) [PMID 32814053]; KNSTRN (BioGRID) [PMID 33961781]; KRT18 (BioGRID) [PMID 34079125]; KRT2 (BioGRID) [PMID 33961781]; KRT23 (BioGRID) [PMID 33961781]; KRT27 (BioGRID) [PMID 33961781]; KRT8 (BioGRID) [PMID 34079125]; LCA5 (IntAct/BioGRID) [PMID 26638075]; LURAP1 (BioGRID) [PMID 33961781]; LUZP1 (BioGRID) [PMID 33961781]; MAGEA9 (BioGRID) [PMID 33961781]; MAGEA9B (BioGRID) [PMID 33961781]; MED4 (IntAct/BioGRID) [PMID 25281560]; MIB1 (BioGRID) [PMID 31462741]; NDC80 (BioGRID) [PMID 34079125]; NHLRC2 (BioGRID) [PMID 31594818]; NIN (IntAct/BioGRID) [PMID 26638075, 28718761]; NPAS1 (BioGRID) [PMID 33961781]; NUF2 (BioGRID) [PMID 33961781]; ODF2 (IntAct/BioGRID) [PMID 26638075]; OFD1 (IntAct/BioGRID) [PMID 26638075].
HAUS3 interacts with PCM1 (IntAct/BioGRID) [PMID 24981860, 26638075, 34079125]; PLEKHG7 (BioGRID) [PMID 33961781]; POC5 (IntAct/BioGRID) [PMID 26638075]; RBM7 (DIP) [PMID 19369198]; RCOR3 (IntAct/BioGRID) [PMID 32296183]; RET (BioGRID) [PMID 24981860, 26638075, 34079125]; RNF10 (BioGRID) [PMID 33961781]; RPGRIP1L (IntAct/BioGRID) [PMID 26638075]; S100A2 (BioGRID) [PMID 33961781]; S100P (BioGRID) [PMID 33961781]; SASS6 (IntAct/BioGRID) [PMID 26638075]; SF3B3 (BioGRID) [PMID 33961781]; SMC1A (IntAct/BioGRID) [PMID 26496610]; SPICE1 (IntAct/BioGRID) [PMID 24981860, 26638075]; SSX2IP (IntAct/BioGRID) [PMID 26638075]; STAU1 (BioGRID) [PMID 36232890]; STK32C (BioGRID) [PMID 33961781]; SULT1C4 (BioGRID) [PMID 33961781]; SYCE3 (IntAct/BioGRID) [PMID 28514442, 33961781]; TUBA1A (IntAct/BioGRID) [PMID 29568061]; TXLNA (IntAct/BioGRID) [PMID 25416956, 32296183]; TXLNB (IntAct/BioGRID) [PMID 25416956]; VCL (BioGRID) [PMID 34079125]; WHAMMP3 (BioGRID) [PMID 33961781]; XPO1 (BioGRID) [PMID 26673895].
HAUS3 interacts with YBX3 (DIP) [PMID 19369198]; ZRANB1 (BioGRID) [PMID 35944360].
HAUS3 is in a complex with HAUS1 (IntAct/CORUM) [PMID 14681455, 19427217, 30044976]; HAUS2 (IntAct/CORUM) [PMID 14681455, 19427217, 30044976]; HAUS4 (IntAct) [PMID 14681455, 19427217, 30044976]; HAUS5 (IntAct/CORUM) [PMID 14681455, 19427217, 30044976]; HAUS6 (IntAct/CORUM) [PMID 14681455, 19427217, 30044976]; HAUS7 (IntAct/CORUM) [PMID 14681455, 19427217, 30044976]; HAUS8 (IntAct/CORUM) [PMID 14681455, 19427217, 30044976].